Acute Lung Injury_Lung Tissue_GSE1871
Homo sapiens, Harmonizome dataset GEO Signatures of Differentially Expressed Genes for Diseases

Study: GSE1871
Link: http://www.ncbi.nlm.nih.gov/geo/query/acc.cgi?acc=GSE1871
Set type: disease perturbation
Association: gene-disease associations by differential expression of gene following disease perturbation
Measurement: gene expression by microarray

Increased expression (300):
SMAD2, PILRB, C8orf76, IMP4, ALOX5AP, JAK2, PUS7L, NDUFC1, LRRC8D, TMEM126A, RELB, ARG2, AK2, NFYA, CASP7, NARS1, TLR2, EEF1E1, FPR1, GSPT1, NINJ1, PLCXD2, FBL, CLN5, SURF4,
PPM1H, SKIL, ACP2, ARL14EP, NCF2, SMAP2, RAB20, FCGR2A, CBL, GRK2, CDC34, SIGLEC9, GPHN, MANF, TAF13, BCL10, IKBKE, CANX, ANKLE2, CHMP4B, ATP6V0D1, RIPK1, SNX10, YTHDF1, NPM1,
SPECC1, SLC35F5, EMILIN2, CD244, HNRNPU, DDX21, SERPINE1, TMEM33, PSMA5, DCUN1D1, CD274, RHOG, EXOC3L4, APRT, PAFAH1B2, CD300LD, BIRC2, EIF1AD, TMEM208, MAN1A1, SLC15A3, SGPL1, POLR1D, RPS9, SEMA4A,
GRWD1, CSF3R, MLST8, SNX18, CTSZ, PRDX3, LCP1, IRAK3, CCNG1, PSMD12, SET, CAPZA1, UBE2L3, FAS, CRK, NCF1, CYRIB, AIDA, PSME1, THBS1, METAP1, MED7, IFNAR2, PHF23, FCGR1A,
SYK, TIMM8A, FYRD1, SEC61G, NUS1, ORAI2, SAMSN1, BET1, TNIP1, SNX20, NCF4, CD300C, TGM2, CDC42SE1, GDA, NIPA2, RPL7L1, NFKBIE, UBE2D3, SNAP23, MTHFD2, PPP4R1, TRAPPC3, HBS1L, MMP19,
SCAMP2, MRPS2, PPP2CA, CSTB, MYD88, TNFRSF9, CSF1R, PTGES, CKS2, COP1, DNAJC10, ARFGAP3, RAP1GAP2, EIF5A, EIF1AX, XBP1, ARL8B, MMP14, P2RY6, STAT3, RPL12, CKAP4, LHFPL2, ST13, PHLDA1,
DCTN3, AEN, APOBR, NFKBIZ, PSMA2, SERPINC1, EIF5, OSMR, RBM34, MAK16, PIK3CG, LAP3, CLTA, EVI2A, SLC35A3, HSPA13, PLBD2, ZNF593, C6orf120, PHB2, PABPC4, RBM18, CLEC4D, PSMA7, TRIM8,
ABHD13, AIMP2, LPXN, GRK6, ATP5PB, IFNAR1, MED29, CAPG, BCAP29, RFC5, PLAC8, UXT, DNAJC3, MMP9, SMPDL3B, DTX3L, NAA20, GFER, DNM2, PWP1, RBPJ, APBB1IP, RCC1L, GOLGA5, RSL1D1,
FAIM, TAF1B, TAOK1, GRINA, BDKRB2, ARHGAP30, PITPNA, ZCCHC2, RTN4RL2, PCBP1, PGAM1, MARCHF1, TNFSF13, EBAG9, FASTKD4, PIM1, C1QBP, JPT2, POFUT2, TFE3, IER2, RACK1, SNRPA1, FMNL2, PGLYRP1,
CD300LF, LDHA, MAPKAPK3, CASP1, CTSC, IGSF6, PTPN6, NUAK2, NFIL3, RELA, SLC36A4, PTPN1, TCEA1, PARP12, RPL24, RPUSD1, IRAK4, PLSCR1, LEO1, CACUL1, CTPS1, UBE2F, RNF115, NVL, TLK2,
PKM, HMBS, BID, MBD1, NBR1, FYTTD1, ABCC4, BASP1, DNAJC5, SMNDC1, PDPN, LYAR, UTP20, TRAPPC6B, TTC17, EFHD2, RASSF5, SLC43A2, TGFBI, GCNT2, SPIB, DDX18, INPP5D, TPD52, IGF2BP2,
POMP, MRPS33, EIF3A, TMEM168, TIPE2, RASGRP4, CSNK1G3, FCER1G, RRN3, CNOT7, CCT5, RAC2, PLAUR, LYN, PARP10, UBE2V1, MAFF, NOSIP, EXOSC9, CD180, C5AR1, PPP1R18, SUPV3L1, MRPL52, TAPBPL

Decreased expression (300):
PGAP4, FGFR3, PER3, PDCD4, NFYC, CADPS2, UBR2, EHBP1, EIF4B, ATP2B1, MIB2, AR, LRRC20, PRDM6, ERAL1, MACO1, TMEM245, NRN1, LPIN2, CLK2, SGSH, MAP3K5, GTF3C2, ULK2, NDUFB10,
OGFOD2, AFG1L, COQ8A, ZNF395, BTBD2, YPEL3, TEP1, PNPLA6, FGF16, NONO, WDR11, MAOB, ACVR2B, TAPT1, METTL26, BRF1, ERGIC3, UIMC1, DOLPP1, RAB3IP, RAB4A, DIP2C, THRSP, LCLAT1, POFUT4,
RGL2, OGT, TM9SF3, CMC4, PALMD, AMACR, KCTD15, INTS6L, LIME1, MTUS1, PRRX1, MEGF6, ATP6V1C2, SLC16A7, COX7A2L, RGL3, NFIX, VSIG2, SACM1L, AKR1A1, SUSD4, PTGR3, ACAA2, TMEM132D, IKBIP,
ARHGEF12, COL14A1, PSTK, ABHD4, MARVELD1, ING2, CDK5, SIVA1, MAST3, FAIM2, ASPN, PBX3, SSBP3, ZDHHC14, STX2, PGM2L1, DSTYK, PPP1R14C, BTBD3, GKAP1, RMND5A, RANBP10, H2AZ2, ZCCHC3, BRCA2,
RERE, TSHZ3, VAPB, CBLL1, CUEDC1, KDR, C12orf57, RNF5, MFSD6, CNTLN, PCK2, AKAP8L, S100A16, E4F1, MLLT3, ALCAM, ZNF726, TLE2, SETD1A, KLHL17, CTNNA1, PHKB, ACYP1, CLCN3, SGCB,
ANAPC2, SLC22A5, RBM5, AKAP8, PLEKHG5, GNE, DOCK4, TBC1D9B, SNX27, GPD1L, NDUFA5, MXI1, HOXB6, CSNK1G2, SREBF1, DNAJC1, NCOA1, NADSYN1, ESYT2, RDH5, BTBD6, CEBPA, PRKCZ, LPCAT1, CHPT1,
DOP1A, POLR3GL, SSTR2, E2F2, NTF3, GSTM4, MAPK8IP3, TMEM150A, PPIG, TNFSF4, ZNF579, HNRNPH3, NDN, PAK1, UCKL1, ULK1, USP21, CD99L2, NENF, CBX7, DAD1, ABCD1, CBX6, CC2D2A, MYH14,
MRPS9, SRPK2, IVD, EFEMP1, RGS3, RAP1GAP, MAP1LC3A, LRRC45, ARAP2, PAFAH1B3, ZSCAN21, DGLUCY, DTNA, IGSF3, SLC25A23, OCIAD2, ZNF821, LMBRD1, ZFTA, BCKDHB, PAQR6, TMEM132A, EDC3, FADS1, MSL1,
BACE1, RALGAPA1, AGAP3, PPA2, PDK2, ZMAT5, EPHX1, RPA3, EOGT, UNC5C, RNF215, RC3H1, TRPM4, ARHGEF19, PHLDB1, ITPR1, PKN3, CRAMP1, RBM28, FMO5, PLPP3, IRF6, DHX57, VANGL2, ITPKB,
SESTD1, ZMYND11, NIT1, SLC38A5, TBX21, MTA3, NFIB, TMEM64, RALBP1, RALGAPB, PINK1, BIK, TBC1D30, PCMTD2, ZNF280D, MEOX2, KHK, PCSK5, ST8SIA4, LIMCH1, FBXL12, FYCO1, NICN1, GPR155, BACH2,
CAMK2N1, GXYLT1, BCAP31, RAC3, GOT2, SLCO5A1, HINT1, SLC15A2, LRRCC1, TTC28, KLF15, TEX2, SNX24, ZZEF1, ACAT1, SECISBP2L, THRA, PRR12, MFAP3L, TUFT1, PCBP2, ROMO1, DHX16, CFL2, LIN52,
TMEM50A, AIG1, EPHA1, JARID2, TP53BP2, APH1B, RAB3D, PAMR1, SCMH1, EZH1, HNRNPUL2, EXPH5, TRRAP, WDR6, FAM3C, CISD3, PMEPA1, DIP2A, MCM7, GAB1, MCM3AP, ACAD11, CNRIP1, COL4A4, GRK4
